Activation of GABAB receptors
Homo sapiens, Harmonizome dataset Reactome Pathways 2024

Link: https://reactome.org/PathwayBrowser/#/R-HSA-991365
Set type: pathway
Association: protein-pathway associations from curated pathways
Measurement: association by literature curation

Genes (43):
ADCY1 ADCY2 ADCY3 ADCY4 ADCY5 ADCY6 ADCY7 ADCY8 ADCY9 GABBR1 GABBR2 GNAI1 GNAI2 GNAI3 GNAL GNAT3 GNB1 GNB2 GNB3 GNB4 GNB5 GNG10 GNG11 GNG12 GNG13
GNG2 GNG3 GNG4 GNG5 GNG7 GNG8 GNGT1 GNGT2 KCNJ10 KCNJ12 KCNJ15 KCNJ16 KCNJ2 KCNJ3 KCNJ4 KCNJ5 KCNJ6 KCNJ9
